Organism: Homo sapiens
Source: Alliance of Genome Resources disease annotations
Further genes annotated only to more specific terms: 319
Evidence codes: IAGP association of genotype and phenotype; IEA electronic annotation; IEP expression pattern

Associated genes (44):
- AURKA (aurora kinase A): implicated via orthology, IEA based on aurA (Dme)
- AURKB (aurora kinase B): implicated via orthology, IEA based on aurA (Dme)
- AURKC (aurora kinase C): implicated via orthology, IEA based on aurA (Dme)
- CCDC26 (CCDC26 long non-coding RNA): implicated, IAGP PMID:26014354
- CDKN2B-AS1 (CDKN2B and CDKN2A antisense cis and trans regulatory RNA 1): implicated, IAGP PMID:26014354
- DLG1 (discs large MAGUK scaffold protein 1): implicated via orthology, IEA based on dlg1 (Dme)
- DLG2 (discs large MAGUK scaffold protein 2): implicated via orthology, IEA based on dlg1 (Dme)
- DLG3 (discs large MAGUK scaffold protein 3): implicated via orthology, IEA based on dlg1 (Dme)
- DLG4 (discs large MAGUK scaffold protein 4): implicated via orthology, IEA based on dlg1 (Dme)
- GPSM1 (G protein signaling modulator 1): implicated via orthology, IEA based on pins (Dme)
- GPSM2 (G protein signaling modulator 2): implicated via orthology, IEA based on pins (Dme)
- HES1 (hes family bHLH transcription factor 1): implicated via orthology, IEA based on dpn (Dme)
- HES4 (hes family bHLH transcription factor 4): implicated via orthology, IEA based on dpn (Dme)
- HNRNPL (heterogeneous nuclear ribonucleoprotein L): marker, IEP PMID:15543619
- HRAS (HRas proto-oncogene, GTPase): implicated via orthology, IEA based on Ras85D (Dme)
- INSM1 (INSM transcriptional repressor 1): implicated via orthology, IEA based on nerfin-1 (Dme)
- KRAS (KRas proto-oncogene, GTPase): implicated via orthology, IEA based on Ras85D (Dme)
- L3MBTL1 (L3MBTL histone methyl-lysine binding protein 1): implicated via orthology, IEA based on l(3)mbt (Dme)
- L3MBTL3 (L3MBTL histone methyl-lysine binding protein 3): implicated via orthology, IEA based on l(3)mbt (Dme)
- L3MBTL4 (L3MBTL histone methyl-lysine binding protein 4): implicated via orthology, IEA based on l(3)mbt (Dme)
- LATS1 (large tumor suppressor kinase 1): implicated via orthology, IEA based on wts (Dme)
- LATS2 (large tumor suppressor kinase 2): implicated via orthology, IEA based on wts (Dme)
- LLGL1 (LLGL scribble cell polarity complex component 1): implicated via orthology, IEA based on l(2)gl (Dme)
- LLGL2 (LLGL scribble cell polarity complex component 2): implicated via orthology, IEA based on l(2)gl (Dme)
- MYC (MYC proto-oncogene, bHLH transcription factor): implicated via orthology, IEA based on Myc (Dme)
- NOTCH1 (notch receptor 1): implicated via orthology, IEA based on N (Dme)
- NOTCH2 (notch receptor 2): implicated via orthology, IEA based on N (Dme)
- NOTCH2NLB (notch 2 N-terminal like B): implicated via orthology, IEA based on N (Dme)
- NOTCH2NLR (notch 2 N-terminal like R): implicated via orthology, IEA based on N (Dme)
- NOTCH3 (notch receptor 3): implicated via orthology, IEA based on N (Dme)
- NR2E1 (nuclear receptor subfamily 2 group E member 1): implicated via orthology, IEA based on tll (Dme)
- NRAS (NRAS proto-oncogene, GTPase): implicated via orthology, IEA based on Ras85D (Dme)
- NUMB (NUMB endocytic adaptor protein): implicated via orthology, IEA based on numb (Dme)
- NUMBL (NUMB like endocytic adaptor protein): implicated via orthology, IEA based on numb (Dme)
- PCDH1 (protocadherin 1): marker, IEP PMID:39047401
- PROX1 (prospero homeobox 1): implicated via orthology, IEA based on pros (Dme)
- PROX2 (prospero homeobox 2): implicated via orthology, IEA based on pros (Dme)
- RAD21 (RAD21 cohesin complex component): implicated via orthology, IEA based on rad21a (Dre)
- SCRIB (scribble planar cell polarity protein): implicated via orthology, IEA based on scrib (Dme)
- TERT (telomerase reverse transcriptase): implicated, IAGP PMID:26014354
- TOP2A (DNA topoisomerase II alpha): marker, IEP PMID:26617887
- VPS26A (VPS26 retromer complex component A): implicated via orthology, IEA based on Vps26 (Dme)
- VPS26B (VPS26 retromer complex component B): implicated via orthology, IEA based on Vps26 (Dme)
- VPS35 (VPS35 retromer complex component): implicated via orthology, IEA based on Vps35 (Dme)

Disease: brain cancer
A central nervous system cancer that is characterized by the growth of abnormal cells in the tissues of the brain.
Identifier: DOID:1319
Synonyms: brain cancers; brain neoplasm, adult; cancer of brain; malignant brain tumour; malignant primary brain neoplasm; malignant primary brain tumor
Parent terms: is a central nervous system cancer; is a Brain Neoplasms
Child terms with annotated genes: brain glioma (25); supratentorial cancer (187); atypical teratoid rhabdoid tumor (2); high grade glioma (281); germinoma (38); infratentorial cancer (20)
